Organism: Homo sapiens
Source: Enrichr library DisGeNET
Set type: genes associated with a disease
Resource: https://www.disgenet.org

Genes (17):
APC, BARD1, BRCA1, BRCA2, CAV1, ERBB2, ESPL1, ESR1, ETV6, HGF, MET, MYC, PIK3CA, SMARCA4, STAT1, TP53, WNT1

Gene list: Malignant neoplasm of other specified sites of female breast
